Organism: Danio rerio
Source: Gene Ontology annotations
Aspect: biological process
Evidence codes: IBA biological aspect of ancestor; IDA direct assay

Genes annotated directly (1):
- aida (axin interactor, dorsalization associated): acts upstream of or within, IDA PMID:17681137 | involved in, IBA

GO term: negative regulation of JUN kinase activity
Any process that stops, prevents, or reduces the frequency, rate or extent of JUN kinase activity.
Identifier: GO:0043508
Synonyms: down regulation of JNK activity; down-regulation of JNK activity; downregulation of JNK activity; negative regulation of JUNK activity
Parent terms: is a negative regulation of MAP kinase activity; is a regulation of JUN kinase activity; is a negative regulation of JNK cascade
